# BW 373U86

Organism: Homo sapiens
Source: Probes & Drugs

Targets (9):
- CYP1A2 (cytochrome P450 family 1 subfamily A member 2): biochemical pActivity 4.4
- CYP2C9 (cytochrome P450 family 2 subfamily C member 9): biochemical pActivity 5.4
- CYP3A4 (cytochrome P450 family 3 subfamily A member 4): biochemical pActivity 4.9
- HPGD (15-hydroxyprostaglandin dehydrogenase): biochemical pActivity 4.95
- LEF: biochemical pActivity 4.8
- OPRD1 (opioid receptor delta 1): agonist; biochemical pActivity 9.49; cellular pActivity 9.44
- OPRK1 (opioid receptor kappa 1): agonist; biochemical pActivity 6.89; cellular pActivity 6.18
- OPRM1 (opioid receptor mu 1): agonist; biochemical pActivity 6.59; cellular pActivity 6.58
- SIGMAR1 (sigma receptor chaperone 1): biochemical pActivity 6.97
